tricarboxylic acid cycle
Danio rerio, ZFIN single-gene phenotypes, by affected structure or process

A nearly universal metabolic pathway in which the acetyl group of acetyl coenzyme A is effectively oxidized to two CO2 and four pairs of electrons are transferred to coenzymes. The acetyl group combines with oxaloacetate to form citrate, which undergoes successive transformations to isocitrate, 2-oxoglutarate, succinyl-CoA, succinate, fumarate, malate, and oxaloacetate again, thus completing the cycle. In eukaryotes the tricarboxylic acid is confined to the mitochondria. See also glyoxylate cycle.

Identifier: GO:0006099
Synonyms: citric acid cycle; Krebs cycle; oxidative TCA cycle; TCA cycle
Parent terms: is a primary metabolic process; part of aerobic respiration
Aspect: biological process

Genes whose perturbation gives this phenotype (2):
- cox7a1 (cytochrome c oxidase subunit 7A1): (decreased process quality) cox7a1<brn6/brn6> ZDB-PUB-240505-3
- gnas (GNAS complex locus): (decreased process quality) AB + MO1-gnas + MO2-gnas ZDB-PUB-241218-8
